Gene list: R8 cell differentiation (GO:0045465)
Species: Drosophila melanogaster
Database: FlyEnrichr library GO Biological Process GeneRIF Predicted zscore
Set type: genes predicted for the term from their co-expression with genes already linked to it

Genes (39):
- smo (smoothened)
- shg (shotgun)
- egg (eggless)
- trn (tartan)
- XNP (XNP)
- Chro (Chromator)
- pod1 (pod1 coronin)
- Lam (Lamin)
- Wnt5 (Wnt oncogene analog 5)
- pnut (peanut)
- HDAC1 (Histone deacetylase 1)
- Inx3 (Innexin 3)
- Doc2 (Dorsocross2)
- robo2 (roundabout 2)
- Delta (delta)
- pzg (putzig)
- Atac2 (Ada2a-containing complex component 2)
- ptc (patched)
- Su(var)3-9 (Suppressor of variegation 3-9)
- ec (echinus)
- tgo (tango)
- fj (four-jointed)
- rump (rumpelstiltskin)
- pbl (pebble)
- Cep135 (Centrosomal protein 135kDa)
- Prp40 (pre-mRNA processing factor 40)
- Tollo (tollo)
- Dlish (Dachs ligand with SH3s)
- Cbp80 (cap binding protein 80)
- ci (cubitus interruptus)
- ed (echinoid)
- wg (wingless)
- Ino80 (INO80 complex subunit)
- CtBP (C-terminal Binding Protein)
- HnRNP-K (Heterogeneous nuclear ribonucleoprotein K)
- wls (wntless)
- Lac (Lachesin)
- nkd (naked cuticle)
- Inx2 (Innexin 2)
